Organism: Gallus gallus
Source: miEAA, miRBase Chromosomes precursor

microRNAs (1):
gga-mir-7478

microRNA set: AADN04007859.1
